# Heart Diseases

Organism: Homo sapiens
Source: miEAA, miRWalk Diseases mature

microRNAs (4):
- hsa-miR-133a-3p
- hsa-miR-21-5p
- hsa-miR-320a-3p
- hsa-miR-1-3p
